# H3K36me3 K562 hg19

Organism: Homo sapiens
Source: Enrichr library ENCODE Histone Modifications 2015
Set type: genes marked by a histone modification in a cell type, from ChIP-seq
Resource: http://genome.ucsc.edu/ENCODE/downloads.html

Genes (2634):
AARS2, AARSD1, ABCA11P, ABCC4, ABHD11, ABHD16B, ABT1, ACADS, ACADVL, ACAT2, ACBD3, ACBD5, ACP2, ACTB, ACTG1, ACTL10, ACTMAP, ACTR1A, ACTR3B, ACTR3C, ADAMTS13, ADAT3, ADCY3, ADCY7, ADHFE1,
ADI1, ADO, ADPRHL1, ADSL, AEN, AFG3L1P, AFMID, AGER, AGGF1, AGPAT1, AHRR, AHSA1, AKAP4, AKIRIN2, AKIRIN2-AS1, AKR1A1, AKR7A2, AKR7A2P1, AKT1, AKT2, ALAS1, ALG1, ALG5, ALG8, ALKBH2,
ALYREF, AMDHD2, AMIGO3, ANAPC11, ANAPC15, ANGPT2, ANKHD1, ANKHD1-EIF4EBP3, ANKLE2, ANKMY1, ANKRA2, ANKRD30BL, ANKRD45, ANKRD54, ANKRD9, ANKZF1, ANO8, ANTKMT, AOC2, AP2A1, AP3D1, AP4M1, AP5B1, APBA3, APH1A,
APOBEC2, APOE, APOO, APRT, AQP11, AQP9, ARAF, ARF1, ARF5, ARFGAP2, ARFRP1, ARGFXP2, ARHGAP35, ARHGAP4, ARL16, ARL3, ARL4A, ARL6IP4, ARMC5, ARMC6, ARMH3, ARPC3, ARRB1, ARRDC3, ARV1,
ASB7, ASB8, ASCC1, ASF1B, ASMT, ATAD5, ATF4, ATF5, ATF6B, ATF7IP2, ATG4A, ATG9A, ATIC, ATL2, ATP11B, ATP13A1, ATP2B1, ATP5IF1, ATP5ME, ATP5MK, ATP5PB, ATP6V0E2, ATP6V1H, ATP8B2, ATRIP,
ATXN7, ATXN7L3, AUP1, AURKAIP1, AURKAP1, B2M, B3GALT4, B4GALT1, B4GALT2, B4GALT7, B9D2, BAG5, BAIAP2, BAK1, BANF1, BAP1, BATF2, BBS10, BCAN, BCDIN3D, BCL2L12, BCL2L13, BCL2L2, BCL2L2-PABPN1, BCL7C,
BCL9L, BCORL1, BCR, BDNF-AS, BET1L, BHLHE40, BICDL3P, BIN2, BLOC1S6, BMI1, BMS1P4, BORCS8, BORCS8-MEF2B, BRCA1, BRD1, BRD10, BRD9, BRICD5, BSCL2, BSG, BTBD19, BTBD6, BTD, BTF3L4, BTG2,
BTN2A1, BUD13, C10orf95, C11ORF48, C11orf68, C12orf57, C16orf95, C17orf58, C18ORF21, C18orf32, C19orf25, C19orf33, C19orf47, C19orf48P, C19orf53, C1orf122, C1orf159, C1orf50, C1orf74, C1QBP, C20orf144, C20orf204, C2CD2, C2CD2L, C3orf18,
C5orf15, C5orf24, C6orf52, C8orf33, C8orf44, C8orf44-SGK3, C9orf43, CA1, CALCOCO2, CALR, CAMSAP1, CAMSAP2, CANT1, CANX, CAPN1, CAPN10, CAPZA1, CAPZB, CASP3, CATSPER2, CATSPERQ, CBFA2T3, CBX2, CBX8, CCAR2,
CCDC106, CCDC107, CCDC137, CCDC142, CCDC163, CCDC50, CCDC51, CCDC85B, CCDC88C, CCNB1, CCND3, CCNE2, CCNL2, CCP110, CCS, CCT6A, CCT6A2P, CD2BP2, CD59, CD69, CDC20, CDC26, CDC37, CDC42EP1, CDCA4,
CDCA5, CDHR2, CDIPT, CDK10, CDK4, CDK9, CDKL3, CDKN2AIP, CDT1, CEACAM18, CENATAC, CENPBD1P, CENPI, CENPL, CENPM, CENPQ, CENPT, CEP104, CEP120, CEP128, CEP41, CEP43, CEP76, CERS5, CERS6,
CES2, CETN2, CFAP57, CHAC1, CHAF1A, CHCHD1, CHCHD2, CHCHD3, CHD8, CHEK1, CHML, CHMP1B, CHMP2A, CHMP4A, CHMP4B, CHRAC1, CHTF18, CHURC1, CHURC1-FNTB, CIAO2B, CIAO3, CIB1, CIC, CIDEB, CIDECP1,
CITED2, CLASP1, CLASRP, CLK2, CLP1, CLPTM1L, CLSPN, CLTCL1, CLUHP3, CMPK1, CMTR2, CNBP, CNOT10, CNOT2, CNOT6L, CNOT7, CNPY2, CNPY3, CNPY4, CNTF, COA5, COA6, COA7, COA8, COG8,
COLGALT1, COMMD6, COPS7A, CORO2A, CORO7, CORO7-PAM16, COX11, COX5B, COX6A1, COX7C, COXFA4, CPEB3, CPNE1, CPNE3, CPSF1, CPSF2, CRCP, CREB3L1, CRK, CROCCP2, CSAD, CSAG1, CSKMT, CSNK1G1, CSTB,
CSTF2T, CSTF3, CTC1, CTDNEP1, CTSA, CUEDC2, CUL7, CUL9, CXorf38, CXorf58, CYB561A3, CYB561D1, CYB5D1, CYBC1, CYC1, CYCS, CYRIB, CYTH2, DANCR, DAPK1, DAPK3, DARS2, DBI, DBP, DCAF10,
DCAKD, DCTN3, DCTN5, DCTPP1, DDA1, DDAH2, DDB1, DDB2, DDI2, DDIAS, DDIT4, DDX19A, DDX19B, DDX20, DDX23, DDX24, DDX28, DDX51, DDX54, DDX56, DECR2, DEDD2, DESI1, DFFA, DFFB,
DGCR11, DGKA, DHCR24, DHFR, DHODH, DHRS11, DHRS12, DHRS4-AS1, DHX33, DHX38, DHX9, DLG4, DLX1, DMAC1, DMAC2L, DMWD, DNAAF2, DNAI7, DNAJB14, DNAJB7, DNAJB9, DNAJC4, DNASE1L2, DNASE2, DND1,
DNHD1, DNPEP, DNTTIP2, DOHH, DPAGT1, DPCD, DPH3P1, DPH7, DPM2, DPM3, DPP7, DPY19L3, DQX1, DRAP1, DRC8, DSN1, DSTYK, DUS2, DUS3L, DUSP1, DUSP12, DUSP19, DUSP21, DUSP28, DVL2,
DXO, DYNC1LI2, DYNLL2, DYNLRB1, DYNLT2B, DYNLT4, DYRK1B, E2F1, E2F4, EAF1, EBLN1, EBLN2, EBNA1BP2, EBP, ECD, ECE1, ECH1, ECI1, ECM1, ECT2, EDC4, EDEM2, EEF1AKMT2, EEF1AKMT3, EEF1B2,
EEF1D, EEF2, EEF2K, EFCAB12, EFHC1, EFL1, EGFL7, EGLN2, EGR1, EHMT1, EIF1, EIF1AD, EIF1B, EIF2B3, EIF3I, EIF3L, EIF4A1, EIF4A2, EIF4A3, EIF5, EIF6, ELK1, ELMO3, ELMOD3, ELOA,
ELOF1, ELP5, ELP6, EMC10, EMC4, EMD, EME2, EMG1, EMP3, EP400P1, EPB41, EPGN, EPN1, EPS15, ERAL1, ERCC1, ERCC2, ERGIC3, ESRRA, ETFB, ETFRF1, EVI2A, EXOC3L2, EXOC3L4, EXOC6,
EXOSC1, EXOSC2, EXOSC3, EXOSC4, EXOSC5, EXOSC6, EXOSC8, FADD, FADS1, FAF2, FAM111A, FAM131A, FAM149B1, FAM174C, FAM193A, FAM216A, FAM219B, FAM241B, FAM32A, FAM53B, FAM78A, FAM89B, FANCD2, FANCF, FARSA,
FASN, FASTK, FAU, FBRS, FBXL14, FBXL17, FBXL19, FBXL6, FBXL9P, FBXO22, FBXO5, FBXW4, FBXW4P1, FBXW5, FBXW7, FBXW9, FCER1G, FDPS, FDXR, FECH, FEM1A, FERMT3, FGF2, FGFRL1, FIS1,
FKBP1AP1, FKBP2, FKBP3, FKBP4, FLAD1, FLJ33065, FLJ40852, FLNC, FLOT2, FNTB, FOXD2, FOXD2-AS1, FOXK2, FOXL2, FOXL2NB, FOXRED2, FPGS, FRG1, FRG1BP, FRMD8, FSIP1, FTH1, FTH1P3, FTL, FTO,
FUBP1, FUNDC1, FUT2BP, FZD5, GABARAPL2, GABPB1, GABPB1-IT1, GABRQ, GALE, GALNT11, GALT, GANAB, GAPDH, GARIN5A, GATA2, GATC, GATD1, GBA1, GBA1LP, GBE1, GBF1, GCAT, GCC1, GDF15, GDPGP1,
GEMIN6, GEMIN8P4, GET3, GET4, GFER, GFOD3P, GFUS, GGA2, GIGYF1, GINS4, GJC2, GLOD5, GLRX, GLUL, GLYR1, GMIP, GMNN, GNB1, GNB1L, GNG3, GNL3, GNL3L, GNPTG, GOLGA5, GOLGA7,
GOT2, GP1BB, GP6, GPAA1, GPATCH11, GPATCH3, GPC5, GPKOW, GPN2, GPN3, GPR155, GPR180, GPR183, GPR52, GPRC5D, GPRIN1, GPX1, GRAMD1A, GRAMD2A, GRHPR, GRIPAP1, GRPEL1, GRWD1, GSDMD, GSEC,
GSK3A, GSKIP, GSTK1, GSTO2, GSTP1, GTF2A2, GTF2F1, GTF2H1, GTF3C2, GTPBP10, GTPBP2, GTPBP3, H1-2, H1-6, H2AC18, H2AX, H2AZ1, H2BC15, H2BC20P, H2BC3, H2BC5, H3C10, H3C3, H4C2, HACL1,
HAPLN3, HASPIN, HAUS1, HAUS4, HBA1, HBBP1, HBD, HBE1, HBG1, HBG2, HBQ1, HCFC1R1, HCG11, HCG25, HDGFL3, HDHD3, HDHD5-AS1, HDLBP, HEATR5B, HEBP2, HECTD1, HELZ, HEMK1, HEXB, HEXIM2,
HGS, HIF1A-AS2, HIF1AN, HIKESHI, HILPDA, HLA-E, HMCES, HMGN2, HMX3, HNRNPAB, HNRNPU, HOMER1, HOMEZ, HPD, HPS1, HPS5, HPS6, HRAS, HSBP1, HSD3B7, HSF2, HSH2D, HSP90AB4P, HSPA1L, HSPA8,
HSPD1, HTRA2, HUS1B, HYAL3, IAH1, IARS1, IBA57, ICMT, ID1, IDE, IDH2, IDH3G, IDI1, IFFO1, IFI27L1, IFITM1, IFITM2, IFRD1, IFT70A, IGSF3, IKBKG, IKZF4, IL10RA, IL18R1, IL4I1,
ILF3, ILK, IMP4, INHBE, INKA1, INKA2, INO80, INPP5E, INSIG1, INTS1, INTS15, INTS4, IPO4, IPPK, IRAK4, IRF2BP2, IRF3, ISG20, ISOC2, ITCH, ITFG2, ITGA10, ITPA, JAGN1, JMJD8,
JPT1, JRK, JTB, KANSL2, KARS1, KAT14, KAT5, KAT8, KBTBD2, KBTBD4, KBTBD6, KCNJ14, KCNK1, KCNN4, KCNRG, KCTD13, KCTD4, KDM6B, KEL, KHDC4, KIF1B, KIF2C, KIF5A, KLHDC3, KLHDC4,
KLHDC9, KLHL27, KLHL36, KLHL4, KLHL42, KMT2D, KMT5C, KPTN, KRCC1, KRI1, KRT10-AS1, KRT18, KRT8, KRTCAP2, KRTCAP3, KXD1, L2HGDH, LAG3, LAMTOR3, LAMTOR4, LAMTOR5, LAT, LCMT2, LCOR, LDHA,
LEAP2, LEKR1, LENEP, LENG8, LENG9, LETMD1, LHB, LIMA1, LIMS1, LIN7C, LIN9, LINC00102, LINC00200, LINC00273, LINC00467, LINC00471, LINC01547, LINC02860, LINS1, LITATS1, LLGL2, LNPEP, LNPK, LOC100128071, LOC100128098,
LOC100128338, LOC100128361, LOC100128640, LOC100129387, LOC100129518, LOC100129716, LOC100129726, LOC100130015, LOC100130197, LOC100130231, LOC100130348, LOC100130357, LOC100130581, LOC100130705, LOC100131096, LOC100131193, LOC100131691, LOC100132273, LOC100133123, LOC100188947, LOC100190939, LOC100216546, LOC100287036, LOC100288123, LOC100288637,
LOC100289511, LOC100292680, LOC100303749, LOC100505658, LOC100505681, LOC100505815, LOC100506033, LOC100506046, LOC100506083, LOC100506233, LOC100506314, LOC100506469, LOC100506548, LOC100506844, LOC100506963, LOC100507032, LOC100507117, LOC100507173, LOC100507250, LOC100507300, LOC100507373, LOC100507377, LOC100507495, LOC100527964, LOC100630918,
LOC100652739, LOC100859930, LOC144438, LOC144481, LOC145474, LOC147727, LOC148413, LOC150776, LOC254100, LOC254128, LOC256880, LOC283693, LOC284009, LOC284801, LOC285375, LOC285441, LOC285456, LOC286059, LOC338739, LOC338799, LOC388796, LOC391322, LOC401588, LOC439949, LOC440288,
LOC641367, LOC642852, LOC643339, LOC644961, LOC646862, LOC654433, LOC728024, LOC729678, LOC729852, LOC730227, LOC91948, LOC93622, LPAR6, LPIN2, LRFN1, LRG1, LRP10, LRP5L, LRRC17, LRRC24, LRRC4, LRRC61, LRRC73, LRRN4CL, LRSAM1,
LSM14A, LSM4, LSM7, LSR, LTB4R, LTB4R2, LTBR, LUC7L, LYL1, LYPLA2, LYSET, LZIC, LZTR1, MAB21L2, MACC1, MACROD1, MAD2L1BP, MADD, MAF1, MAGEA1, MAGEA12, MAGEC2, MAGEF1, MAGOHB, MAMDC4,
MAML1, MAN2A2, MAN2B1, MAP2K1, MAP2K7, MAP3K14, MAP4K2, MAPDA, MAPK6, MAPKAPK2, MAPKAPK5-AS1, MARCHF5, MARCHF8, MARF1, MAST1, MAT2A, MATCAP1, MATN1, MAVS, MAX, MBD1, MBNL2, MBOAT7, MBTPS1, MCCC2,
MCEE, MCM2, MCM3, MCM8, MCTS2, MEA1, MEAF6, MECP2, MED10, MED18, MED22, MED24, MED9, MEGF9, MESD, METTL1, METTL13, METTL26, METTL2B, METTL3, METTL6, MEX3B, MFSD11, MFSD8, MGC12916,
MIB2, MICAL2, MICU1, MID1IP1, MIEN1, MIF-AS1, MIMS1, MIR101-1, MIR103A1, MIR103B1, MIR106B, MIR107, MIR1178, MIR1181, MIR1182, MIR1224, MIR1227, MIR1229, MIR1234, MIR1236, MIR1237, MIR1238, MIR1248, MIR125A, MIR126,
MIR1277, MIR1282, MIR1284, MIR1286, MIR1288, MIR1292, MIR1306, MIR1307, MIR130B, MIR1322, MIR133A1, MIR140, MIR141, MIR142, MIR144, MIR1469, MIR146B, MIR148A, MIR150, MIR1539, MIR17, MIR181A2HG, MIR182, MIR18A, MIR1908,
MIR1909, MIR1914, MIR193B, MIR194-1, MIR1976, MIR19A, MIR19B1, MIR200C, MIR20A, MIR21, MIR215, MIR22, MIR223, MIR23A, MIR23AHG, MIR24-2, MIR2467, MIR25, MIR26A2, MIR26B, MIR27A, MIR2861, MIR301A, MIR301B, MIR302A,
MIR302B, MIR302C, MIR302D, MIR3064, MIR30C1, MIR3124, MIR3125, MIR3162, MIR3177, MIR3184, MIR3187, MIR3189, MIR3190, MIR3191, MIR3192, MIR3193, MIR3194, MIR3198-2, MIR320C1, MIR324, MIR328, MIR339, MIR33B, MIR3605, MIR3609,
MIR3613, MIR3618, MIR3619, MIR3620, MIR3648-1, MIR3649, MIR3656, MIR3658, MIR365A, MIR367, MIR3671, MIR3687, MIR374A, MIR374B, MIR374C, MIR3916, MIR3918, MIR3926-1, MIR3926-2, MIR3939, MIR3940, MIR3944, MIR3960, MIR421, MIR423,
MIR424, MIR4257, MIR4258, MIR4273, MIR4292, MIR4304, MIR4326, MIR4420, MIR4426, MIR4449, MIR4453, MIR4453HG, MIR4458, MIR4461, MIR4482, MIR4484, MIR4511, MIR4513, MIR4517, MIR451A, MIR451B, MIR452, MIR4529, MIR4530, MIR454,
MIR4639, MIR4645, MIR4647, MIR4653, MIR4657, MIR4658, MIR4660, MIR4664, MIR4665, MIR4667, MIR4676, MIR4685, MIR4688, MIR4690, MIR4691, MIR4695, MIR4700, MIR4706, MIR4707, MIR4712, MIR4721, MIR4723, MIR4728, MIR4732, MIR4738,
MIR4740, MIR4745, MIR4746, MIR4747, MIR4754, MIR4755, MIR4761, MIR4765, MIR4766, MIR4769, MIR4772, MIR4784, MIR4804, MIR484, MIR499A, MIR499B, MIR503, MIR503HG, MIR5047, MIR545, MIR553, MIR555, MIR559, MIR569, MIR570,
MIR581, MIR590, MIR591, MIR597, MIR600HG, MIR620, MIR621, MIR622, MIR623, MIR628, MIR634, MIR636, MIR637, MIR638, MIR641, MIR643, MIR644A, MIR647, MIR658, MIR663A, MIR663B, MIR671, MIR7-1, MIR762, MIR877,
MIR92A1, MIR93, MIR939, MIR941-1, MIR941-2, MIR941-3, MIR941-4, MIR99B, MIRLET7A1, MIRLET7D, MIRLET7E, MIRLET7F1, MIRLET7I, MISO1, MITD1, MKRN3, MLH3, MLLT10P1, MLX, MMAB, MMACHC, MMP14, MMUT, MPHOSPH10, MPI,
MPST, MPV17L2, MRFAP1, MRGBP, MRM1, MROH6, MRPL11, MRPL12, MRPL15, MRPL17, MRPL20, MRPL28, MRPL36, MRPL38, MRPL4, MRPL41, MRPL43, MRPL46, MRPL47, MRPL48, MRPL49, MRPL50, MRPL51, MRPL52, MRPL54,
MRPL9, MRPS11, MRPS12, MRPS16, MRPS17, MRPS21, MRPS22, MRPS26, MRPS34, MRPS5, MSANTD3, MSH3, MSH4, MSL3B, MSRB2, MTA2, MTCH2, MTG2, MTHFD2L, MTIF2, MTMR12, MTRFR, MTRNR2L1, MTRNR2L2, MUS81,
MUTYH, MVK, MVP, MYBBP1A, MYC, MZT2A, N4BP2L1, N4BP2L2, NAA10, NAA15, NAA30, NAA38, NAA80, NAIF1, NANP, NAPA, NAPG, NARS1, NAT14, NAT9, NAXE, NBR2, NCAPD2, NDE1, NDOR1,
NDST2, NDUFA1, NDUFA6, NDUFA7, NDUFAF4, NDUFB1, NDUFB10, NDUFB5, NDUFB6, NDUFB8, NDUFB9, NDUFC1, NDUFS1, NDUFS3, NDUFS8, NDUFV1, NDUFV2, NDUFV3, NEK9, NELFB, NEU1, NEURL2, NF1, NFKBIA, NFS1,
NFYC, NGB, NGDN, NGLY1, NIFK, NIP7, NIPA1, NIPSNAP1, NIPSNAP3B, NIT2, NKIRAS1, NKTR, NME3, NMI, NMRK1, NNAT, NOB1, NOC2L, NOC3L, NOC4L, NOL3, NOL6, NOP10, NOP16, NOP2,
NOP53, NOP56, NPLOC4, NPPA, NPPA-AS1, NPR2, NPRL3, NR1H3, NR2C2AP, NR6A1, NRDE2, NRF1, NRSN2, NSL1, NSMF, NSRP1, NSUN2, NSUN5, NTMT1, NUB1, NUBP2, NUCB1, NUCLEOLIN, NUDT13, NUDT22,
NUDT3, NUDT4, NUDT4B, NUMBL, NUP107, NUP155, NUSAP1, NUTF2, OAZ3, ODAD3, OGDH, OGFOD2, OGFOD3, OGG1, OIP5, OPLAH, OR10AD1, OR2AT4, OR2T1, OR4K17, OR51B2, OR51B4, OR8G5, ORC2, ORC3,
ORC6, OSTC, OTUD6B, OVCA2, OXA1L, OXLD1, OXSM, P2RY11, P3H1, P4HA1, P4HB, PABPC4, PABPN1, PACC1, PACS1, PAGR1, PAIP2, PAK1IP1, PALB2, PAM16, PANK2, PAPOLA, PAPSS1, PARD6B, PARK7,
PAXX, PBRM1, PC, PCBP1, PCBP1-AS1, PCCA, PCGF1, PCK2, PCLAF, PCNX3, PCYOX1, PDCD11, PDCD2, PDCD5, PDHB, PDS5B, PDXP, PEX14, PEX26, PEX39, PFAS, PGAM1, PGBD4, PGGHG, PGK2,
PGP, PGPEP1, PHB1, PHB2, PHF19, PHF23, PHF7, PHGDH, PHKG2, PHPT1, PHRF1, PHYKPL, PIGK, PIGM, PIGN, PIGY, PIH1D1, PIK3C2A, PIM1, PIM2, PIN1, PIR, PIR-FIGF, PITHD1, PITPNB,
PKD2L2, PKN3, PLD3, PLEKHG4, PLEKHM2, PLIN2, PLK4, PLPP5, PLXNA1, PLXNA3, PLXNB3, PMF1, PMF1-BGLAP, PMS1, PMS2CL, PNISR, PNMA8A, PNPLA8, PODNL1, POFUT2, POGLUT3, POLA2, POLD1, POLD2, POLE3,
POLE4, POLG, POLH, POLL, POLR1C, POLR1E, POLR2E, POLR2G, POLR2H, POLR2I, POLR2K, POLR2L, POLR3K, POMP, POP7, POU5F1P4, PPAN, PPAN-P2RY11, PPCS, PPDPF, PPIA, PPIEL, PPIF, PPIG, PPIL6,
PPIP5K2, PPOX, PPP1CA, PPP1R15A, PPP1R35, PPP1R37, PPP1R8, PPP4C, PPP4R1L, PPP4R3B, PRAF2, PRCC, PRCP, PRDM15, PRDX2, PRDX5, PREB, PRECSIT, PRELID1, PRIMPOL, PRKACA, PRKCSH, PRMT5, PRMT7, PRPF38B,
PRPF4, PRPF8, PRPS1, PRR22, PRRC2B, PRRT2, PRSS21, PRTFDC1, PRXL2B, PSMA7, PSMB10, PSMB3, PSMB4, PSMB5, PSMB6, PSMC3, PSMC4, PSMD10, PSMD8, PSMD9, PSME2, PSME3, PSPH, PTBP1, PTOV1,
PTP4A1, PTP4A3, PTPDC1, PTPMT1, PTPN11, PTPN22, PTPN23, PTPN6, PTPRCAP, PTPRVP, PTTG1, PTTG1IP, PUF60, PUM2, PURA, PURB, PUS7L, PYCR1, PYCR2, PYGM, PYGO2, PYM1, QPCTL, QPRT, RAB10,
RAB11FIP3, RAB12, RAB1B, RAB20, RAB22A, RAB24, RAB31, RAB35, RAB3A, RAB4A, RAB8B, RABL6, RACK1, RAD23A, RAD51C, RAD54L, RAD9A, RALGAPB, RALY, RAN, RANBP1, RANBP10, RANGAP1, RAPGEFL1, RARS2,
RBIS, RBL1, RBM12, RBM14, RBM14-RBM4, RBM15, RBM15B, RBM3, RBM4, RBM8A, RCBTB2, RCC1L, RCE1, RCHY1, RDH5, REDIC1, REEP4, RELCH, RELL2, REPIN1, RETREG3, RETSAT, REXO4, RFWD3, RFX5,
RHBDD2, RHOA, RHOG, RHOT1, RHOT2, RIBC1, RIC8A, RILP, RILPL1, RILPL2, RING1, RIPK1, RIPOR3, RIT1, RITA1, RMI2, RMRP, RNASE1, RNASEH2A, RNASEH2C, RNF113A, RNF151, RNF181, RNF207, RNF26,
RNF31, RNF32, RNF32-DT, RNF5P1, RNH1, RNMT, RNU6ATAC, ROCK1P1, ROCK2, ROMO1, RPE, RPGRIP1L, RPL10, RPL10A, RPL11, RPL12, RPL13A, RPL13AP5, RPL14, RPL15, RPL17, RPL17-C18orf32, RPL18, RPL18A, RPL19,
RPL19P12, RPL21, RPL21P28, RPL22, RPL23, RPL23A, RPL26, RPL27, RPL28, RPL29, RPL3, RPL30, RPL31, RPL32, RPL34, RPL35, RPL35A, RPL36A, RPL36A-HNRNPH2, RPL37, RPL38, RPL39, RPL7, RPL7A, RPL7L1,
RPL8, RPLP0, RPLP1, RPP14, RPP25L, RPP38-DT, RPS10, RPS10-NUDT3, RPS11, RPS12, RPS13, RPS14, RPS15, RPS15A, RPS16, RPS19, RPS2, RPS20, RPS21, RPS23, RPS25, RPS26, RPS27, RPS28, RPS29,
RPS3, RPS3A, RPS5, RPS6, RPS6KB2, RPS8, RPS9, RPSA, RPUSD1, RPUSD2, RRAGC, RRP7A, RRP8, RRP9, RSAD1, RSPH9, RTEL1, RTEL1-TNFRSF6B, RTL10, RTL8A, RTL8C, RUNDC1, RUNX1, RUNX1-IT1, RUVBL2,
RXYLT1, RYBP, SAC3D1, SACK1H, SAMD10, SAP18, SAP25, SAR1A, SAR1B, SARS2, SBDS, SBDSP1, SBNO1, SCAF8, SCAI, SCAMP1, SCAMP3, SCAMP4, SCARNA1, SCARNA10, SCARNA11, SCARNA12, SCARNA14, SCARNA15, SCARNA16,
SCARNA18, SCARNA2, SCARNA20, SCARNA21, SCARNA22, SCARNA27, SCARNA5, SCARNA8, SCARNA9L, SCD, SCRIB, SCYL1, SDCBP2, SDF2L1, SDF4, SDHAF1, SDHAF3, SDHAF4, SDHD, SEC22C, SEC23IP, SEC24C, SELENOW, SEMA4B, SEMA4C,
SEPSECS, SEPT5-GP1BB, SEPTIN2, SEPTIN5, SERPINB1, SETD6, SETDB1, SF3B1, SF3B4, SF3B5, SFPQ, SFXN2, SGF29, SGTA, SH2D1A, SH3BP5L, SH3GL1, SHARPIN, SHMT2, SHQ1, SIK1, SIKE1, SIL1, SIN3B, SIRT6,
SIRT7, SLC10A5, SLC12A6, SLC13A3, SLC19A2, SLC20A1, SLC23A3, SLC25A1, SLC25A11, SLC25A12, SLC25A17, SLC25A19, SLC25A25, SLC25A28, SLC25A32, SLC25A37, SLC25A42, SLC25A44, SLC25A5, SLC25A5-AS1, SLC25A53, SLC25A6, SLC26A1, SLC27A5, SLC33A1,
SLC33A2, SLC35A4, SLC35B2, SLC35D4, SLC35E1, SLC38A12, SLC38A2, SLC38A5, SLC39A5, SLC3A2, SLC43A3, SLC50A1, SLC52A2, SLC61A1, SLC66A1, SLC71A1, SLC7A1, SLC7A6OS, SLC9A3-OT1, SLC9B2, SLX4, SLX9, SMARCD1, SMC1A, SMCR8,
SMG9, SMIM10, SMIM11, SMIM13, SMIM14, SMIM15, SMIM20, SMIM29, SMPD2, SMUG1, SMYD3, SNAI1, SNAP47, SNHG1, SNHG12, SNHG15, SNHG29, SNHG32, SNHG7, SNHG9, SNORA10, SNORA11, SNORA11B, SNORA13, SNORA15,
SNORA16A, SNORA16B, SNORA17A, SNORA17B, SNORA21, SNORA22, SNORA23, SNORA24, SNORA26, SNORA27, SNORA28, SNORA31, SNORA33, SNORA36A, SNORA38, SNORA38B, SNORA3B, SNORA4, SNORA41, SNORA44, SNORA48, SNORA50C, SNORA51, SNORA52, SNORA53,
SNORA55, SNORA56, SNORA57, SNORA58, SNORA5A, SNORA5B, SNORA5C, SNORA6, SNORA60, SNORA61, SNORA62, SNORA63, SNORA64, SNORA65, SNORA66, SNORA67, SNORA68, SNORA69, SNORA70, SNORA70G, SNORA71A, SNORA71B, SNORA71C, SNORA71D, SNORA71E,
SNORA72, SNORA74A, SNORA74B, SNORA75, SNORA78, SNORA7A, SNORA7B, SNORA80E, SNORA81, SNORA9, SNORD10, SNORD100, SNORD101, SNORD102, SNORD103B, SNORD105, SNORD105B, SNORD110, SNORD117, SNORD119, SNORD12, SNORD121A, SNORD121B, SNORD124, SNORD12B,
SNORD12C, SNORD138, SNORD139, SNORD15A, SNORD15B, SNORD17, SNORD18C, SNORD19, SNORD19B, SNORD1A, SNORD1B, SNORD2, SNORD20, SNORD21, SNORD22, SNORD23, SNORD24, SNORD25, SNORD26, SNORD27, SNORD28, SNORD29, SNORD30, SNORD31, SNORD32A,
SNORD33, SNORD34, SNORD35A, SNORD35B, SNORD36A, SNORD36B, SNORD36C, SNORD37, SNORD38A, SNORD38B, SNORD41, SNORD42A, SNORD42B, SNORD43, SNORD44, SNORD45A, SNORD45B, SNORD45C, SNORD46, SNORD47, SNORD48, SNORD4A, SNORD4B, SNORD50A, SNORD50B,
SNORD51, SNORD52, SNORD54, SNORD55, SNORD56, SNORD57, SNORD58A, SNORD58B, SNORD58C, SNORD59B, SNORD60, SNORD61, SNORD65, SNORD66, SNORD68, SNORD69, SNORD70, SNORD72, SNORD73A, SNORD75, SNORD76, SNORD77, SNORD78, SNORD79, SNORD80,
SNORD81, SNORD82, SNORD83A, SNORD83B, SNORD86, SNORD87, SNORD88A, SNORD88B, SNORD88C, SNORD93, SNORD95, SNORD96A, SNORD97, SNORD99, SNRNP25, SNRPB, SNRPD2, SNUPN, SNX16, SNX18, SNX30, SNX33, SNX6, SOAT1, SOCS2,
SOCS3, SOCS4, SOS1, SP1, SP4, SPACA6, SPAG5, SPAG5-AS1, SPAG8, SPATA2, SPATA31G1, SPC24, SPHAR, SPHK2, SPIN4, SPINDOC, SPN, SPOPL, SPPL2B, SPR, SPRYD4, SPSB2, SPSB3, SPTB, SPTLC1,
SPTLC2, SRD5A1, SREBF2, SRP68, SRP9, SRPK2, SRRM5, SRRT, SRSF2, SRSF5, SRXN1, SS18L1, SSBP1, SSC4D, SSR2, ST3GAL4, ST6GALNAC1, ST7L, STAM, STARD7, STAT1, STAT5A, STAT5B, STEAP3, STIL,
STING1, STK11, STOML2, STON2, STUB1, STX4, STX5, STXBP4, SUGP2, SUMF2, SUMO4, SUPT16H, SURF6, SYCE1L, SYCP3, SYNGR4, SYVN1, TAF10, TAF12, TAF6, TAF7, TAF8, TANGO2, TANGO6, TARBP2,
TARDBP, TARS2, TAS2R4, TAS2R5, TATDN1, TATDN3, TBC1D13, TBC1D15, TBC1D5, TBCB, TBCC, TBK1, TBL2, TCEAL9, TCF20, TCTA, TELO2, TERF2IP, TESMIN, TET3, TEX22, TEX261, TFDP1, TFG, TFPT,
TFR2, TGFB1, TGFBR1, TGFBRAP1, THAP1, THAP5, THAP6, THAP7, THAP7-AS1, THEM4, THOC6, THOC7, THOP1, TICAM1, TIGD2, TIMCC, TIMM10, TIMM21, TIMM22, TIMM50, TIMM8A, TIMM8B, TIMP1, TIPRL, TJAP1,
TK1, TKFC, TMA7, TMCC1, TMCO1, TMED1, TMED10P1, TMED4, TMED9, TMEM106A, TMEM11, TMEM120A, TMEM120B, TMEM128, TMEM132A, TMEM138, TMEM141, TMEM143, TMEM147, TMEM14C, TMEM167A, TMEM167B, TMEM177, TMEM179B, TMEM18,
TMEM184B, TMEM185B, TMEM187, TMEM203, TMEM208, TMEM216, TMEM234, TMEM238, TMEM259, TMEM41B, TMEM88, TMEM91, TMOD3, TMSB10, TMUB1, TNFAIP3, TNFRSF10A, TNFRSF10A-DT, TNFRSF10B, TNFRSF12A, TNFSF9, TNPO3, TOE1, TOMM40, TOP3A,
TOP3B, TOPAZ1, TOR1AIP1, TOR4A, TPD52L2, TPI1, TPI1P2, TPST2, TPT1, TPTEP1, TPX2, TRAF7, TRAK1, TRAP1, TRAPPC13, TRAPPC14, TRAPPC4, TRDMT1, TREML2, TREX1, TRIAP1, TRIB3, TRIM13, TRIM21, TRIM23,
TRIM25, TRIM28, TRIM37, TRIM46, TRIM52, TRIM56, TRIM65, TRIP13, TRIP6, TRIR, TRMT1, TRMT10C, TRMT112, TRMT6, TRPC4AP, TRPT1, TSACC, TSFM, TSLIG3B, TSN, TSNARE1, TSPAN4, TSPYL6, TSR3, TSSC4,
TSSK3, TSSK4, TST, TSTD1, TTBK2, TTC12, TTC13, TTC28-AS1, TTC31, TTC33, TTC38, TUBA1B, TUBB2A, TUBB4B, TUBG1, TUBGCP2, TUBGCP3, TUBGCP6, TUFM, TUT1, TWF2, TWNK, TXN, TXN2, TXNDC12,
TXNDC2, TXNIP, TXNL1, TYK2, TYMS, TYMSOS, TYRO3P, UBA1, UBA2, UBA52, UBAC1, UBALD2, UBAP2, UBB, UBC, UBE2C, UBE2M, UBE2QL1, UBE2S, UBE2T, UBE2V1, UBE2V2, UBE3C, UBL4A, UBL5,
UBL7, UBQLN2, UBR1, UBXN1, UBXN8, UCK1, UCKL1-AS1, UCN, UCP2, UFSP1, UNC50, UNK, UPF2, UPF3A, UQCC2, UQCC5, UQCR10, UQCR11, UQCRC1, UQCRQ, UROD, USF3, USP21, USP39, USP42,
USP46, UTP14C, UTP15, UTS2B, VAMP2, VAMP3, VAPA, VBP1, VCPIP1, VCPKMT, VEGFB, VMA21, VPS11, VPS13B, VPS18, VPS25, VPS35, VPS35L, VPS37A, VTA1, WASF2, WASH2P, WDFY1, WDHD1, WDR13,
WDR18, WDR24, WDR37, WDR53, WDR73, WDR74, WDR77, WDR83, WDR83OS, WDR97, WNK4, WRAP53, WRAP73, WSB2, XBP1, XPO4, XPO5, XRCC4, XRCC6, XRN1, YDJC, YEATS4, YIF1A, YIPF3, YJU2,
YOD1, YPEL3, YY2, ZBED10P, ZBED6, ZBTB1, ZBTB25, ZBTB3, ZC3H12A, ZC3H8, ZDHHC16, ZDHHC4, ZFAND2A, ZFAS1, ZFP92, ZFPL1, ZFTRAF1, ZFYVE21, ZGPAT, ZKSCAN8, ZMAT5, ZMIZ2, ZMYM5, ZMYND12, ZNF117,
ZNF137P, ZNF181, ZNF189, ZNF202, ZNF215, ZNF217, ZNF22, ZNF22-AS1, ZNF226, ZNF25, ZNF266, ZNF280D, ZNF281, ZNF292, ZNF300, ZNF319, ZNF320, ZNF326, ZNF34, ZNF343, ZNF346, ZNF367, ZNF37A, ZNF383, ZNF397,
ZNF407, ZNF408, ZNF414, ZNF473, ZNF48, ZNF480, ZNF484, ZNF490, ZNF496, ZNF500, ZNF510, ZNF511, ZNF512B, ZNF524, ZNF544, ZNF550, ZNF551, ZNF552, ZNF557, ZNF558, ZNF561, ZNF562, ZNF581, ZNF583, ZNF584,
ZNF593, ZNF595, ZNF609, ZNF628, ZNF670, ZNF670-ZNF695, ZNF674, ZNF684, ZNF689, ZNF692, ZNF696, ZNF7, ZNF718, ZNF74, ZNF740, ZNF749, ZNF768, ZNF770, ZNF775, ZNF785, ZNF8, ZNF808, ZNF862, ZNF865, ZNFX1,
ZNHIT2, ZNRD2, ZP3, ZSCAN12P1, ZSWIM1, ZSWIM8, ZWINT, ZYG11B, ZYX
